TG(20:2n6/18:1(11Z)/22:5(7Z,10Z,13Z,16Z,19Z))
Homo sapiens, Harmonizome dataset HMDB Metabolites of Enzymes

Link: http://www.hmdb.ca/metabolites/HMDB53391
Set type: metabolite
Association: protein-metabolite associations by manual literature curation
Measurement: association by literature curation

Genes (34):
- LIPC (lipase C, hepatic type)
- CPT2 (carnitine palmitoyltransferase 2)
- MOGAT3 (monoacylglycerol O-acyltransferase 3)
- LIPE (lipase E, hormone sensitive type)
- MTTP (microsomal triglyceride transfer protein)
- SLC27A1 (solute carrier family 27 member 1)
- CES1 (carboxylesterase 1)
- CPT1A (carnitine palmitoyltransferase 1A)
- APOC3 (apolipoprotein C3)
- MOGAT1 (monoacylglycerol O-acyltransferase 1)
- DGAT1 (diacylglycerol O-acyltransferase 1)
- PNLIPRP2 (pancreatic lipase related protein 2 (gene/pseudogene))
- PNPLA4 (patatin like domain 4, phospholipase and triacylglycerol lipase)
- MOGAT2 (monoacylglycerol O-acyltransferase 2)
- CETP (cholesteryl ester transfer protein)
- APOB (apolipoprotein B)
- PLB1 (phospholipase B1)
- APOA4 (apolipoprotein A4)
- PNLIPRP1 (pancreatic lipase related protein 1)
- CEL (carboxyl ester lipase)
- APOA5 (apolipoprotein A5)
- LIPA (lipase A, lysosomal acid type)
- LIPF (lipase F, gastric type)
- DGAT2 (diacylglycerol O-acyltransferase 2)
- MGLL (monoglyceride lipase)
- CPT1B (carnitine palmitoyltransferase 1B)
- LPL (lipoprotein lipase)
- PNLIP (pancreatic lipase)
- CD36 (CD36 molecule (CD36 blood group))
- LIPG (lipase G, endothelial type)
- PNPLA3 (patatin like domain 3, 1-acylglycerol-3-phosphate O-acyltransferase)
- APOA1 (apolipoprotein A1)
- APOE (apolipoprotein E)
- P4HB (prolyl 4-hydroxylase subunit beta)
